Organism: Homo sapiens
Source: miEAA, miRPathDB GO Biological process mature

microRNAs (3):
- hsa-miR-126-3p
- hsa-miR-326
- hsa-miR-625-3p

microRNA set: positive regulation of RNA splicing
